Organism: Candida tropicalis MYA-3404
Source: Gene Ontology annotations
Aspect: biological process
Evidence codes: IEA electronic annotation

Genes annotated directly (1):
- APT1: acts upstream of or within, IEA

GO term: adenine salvage
Any process that generates adenine, 6-aminopurine, from derivatives of it without de novo synthesis.
Identifier: GO:0006168
Synonyms: adenine salvage pathway
Parent terms: is a purine nucleobase salvage; is a adenine biosynthetic process
